Organism: Rattus norvegicus
Source: Gene Ontology annotations
Aspect: molecular function
Evidence codes: IBA biological aspect of ancestor

Genes annotated directly (2):
- Bco1 (beta-carotene oxygenase 1): enables, IBA
- Bco2 (beta-carotene oxygenase 2): enables, IBA

GO term: carotenoid dioxygenase activity
Catalysis of the oxidative cleavage of carotenoids.
Identifier: GO:0010436
Parent terms: is a oxidoreductase activity, acting on single donors with incorporation of molecular oxygen, incorporation of two atoms of oxygen
